# GOCC_GLIAL_CELL_PROJECTION

Organism: Homo sapiens
Source: MSigDB 2026.2.Hs, GO cellular component

glial cell projection

Members (36):
- HEPACAM (hepatic and glial cell adhesion molecule)
- TMEM50A (transmembrane protein 50A)
- ADCY10 (adenylate cyclase 10)
- MT3 (metallothionein 3)
- SLC7A11 (solute carrier family 7 member 11)
- CNGA3 (cyclic nucleotide gated channel subunit alpha 3)
- GRM3 (glutamate metabotropic receptor 3)
- SIRT2 (sirtuin 2)
- KCNJ10 (potassium inwardly rectifying channel subfamily J member 10)
- DMD (dystrophin)
- KCNK2 (potassium two pore domain channel subfamily K member 2)
- EIF2S1 (eukaryotic translation initiation factor 2 subunit alpha)
- SLC1A2 (solute carrier family 1 member 2)
- MAPT (microtubule associated protein tau)
- CLCN2 (chloride voltage-gated channel 2)
- SLC2A13 (solute carrier family 2 member 13)
- AQP4 (aquaporin 4)
- CRB1 (crumbs cell polarity complex component 1)
- MLC1 (modulator of VRAC current 1)
- CNTF (ciliary neurotrophic factor)
- SLC1A1 (solute carrier family 1 member 1)
- SCN7A (sodium voltage-gated channel alpha subunit 7)
- SLC17A8 (solute carrier family 17 member 8)
- SYT4 (synaptotagmin 4)
- ADGRG1 (adhesion G protein-coupled receptor G1)
- ITGB1 (integrin subunit beta 1)
- ATP1B2 (ATPase Na+/K+ transporting subunit beta 2)
- ABCA7 (ATP binding cassette subfamily A member 7)
- PINK1 (PTEN induced kinase 1)
- FMR1 (fragile X messenger ribonucleoprotein 1)
- APP (amyloid beta precursor protein)
- SLC4A8 (solute carrier family 4 member 8)
- GFAP (glial fibrillary acidic protein)
- FYN (FYN proto-oncogene, Src family tyrosine kinase)
- GRM2 (glutamate metabotropic receptor 2)
- GRM5 (glutamate metabotropic receptor 5)

Exact source: GO:0097386
